receptor guanylyl cyclase signaling pathway
Gallus gallus, Gene Ontology annotations

The series of molecular signals initiated by an extracellular ligand binding to a receptor on the surface of the target cell where the receptor possesses guanylyl cyclase activity, and converts GTP to cGMP upon activation, and ending with the regulation of a downstream cellular process, e.g. transcription.

Identifier: GO:0007168
Synonyms: receptor guanylate cyclase signaling pathway; receptor guanylyl cyclase signalling pathway
Parent terms: is a enzyme-linked receptor protein signaling pathway
Aspect: biological process
Evidence codes: IBA biological aspect of ancestor; IEA electronic annotation; ISS sequence or structural similarity

Genes annotated directly (3):
- NPPA (natriuretic peptide A): involved in, ISS; IBA
- NPPC (natriuretic peptide C): involved in, IBA; IEA; ISS
- NPR2 (natriuretic peptide receptor 2): involved in, IBA; IEA

Genes annotated directly: involved in, IBA (5):
A0A8V0Z941 GUCY2C GUCY2D LOC107055115 LOC431640
